# FYVE zinc finger

Organism: Homo sapiens
Source: Harmonizome dataset InterPro Predicted Protein Domain Annotations
Set type: protein domain
Association: protein-protein domain associations by sequence similarity to domain signatures
Measurement: association by computational motif search

Genes (29):
ANKFY1, EEA1, FGD1, FGD2, FGD3, FGD4, FGD5, FGD6, FYCO1, HGS, MTMR3, MTMR4, PIKFYVE, PLEKHF1, PLEKHF2, RBSN, RUFY1, RUFY2, WDFY1, WDFY2, WDFY3, ZFYVE1, ZFYVE16, ZFYVE19, ZFYVE21,
ZFYVE26, ZFYVE27, ZFYVE28, ZFYVE9

Link: https://www.ebi.ac.uk/interpro/entry/IPR000306
